cellular response to reactive oxygen species
Canis lupus familiaris, Gene Ontology annotations

Any process that results in a change in state or activity of a cell (in terms of movement, secretion, enzyme production, gene expression, etc.) as a result of a reactive oxygen species stimulus. Reactive oxygen species include singlet oxygen, superoxide, and oxygen free radicals.

Identifier: GO:0034614
Synonyms: cellular response to active oxygen species; cellular response to AOS; cellular response to reactive oxidative species; cellular response to reactive oxygen intermediate; cellular response to ROI; cellular response to ROS
Parent terms: is a response to reactive oxygen species; is a cellular response to oxidative stress; is a cellular response to oxygen-containing compound
Child terms with annotated genes: cellular response to hydrogen peroxide (25); cellular response to oxygen radical (17); programmed cell death in response to reactive oxygen species (3)
Aspect: biological process
Evidence codes: IEA electronic annotation; ISS sequence or structural similarity

Genes annotated directly (1):
- UCP1 (uncoupling protein 1): involved in, IEA; ISS

Genes annotated directly: involved in, IEA (20):
PEX10, PDK2, SRC, GPR37L1, MMP3, PEX13, LRRK2, CRYGD, TET1, ROMO1, OGG1, MT-III, FER, FOS, PEX2, PEX14, ATM, RPS3, GPR37, PEX12

Further genes annotated to more specific terms (43):
HDAC6, TRPM2, PRDX1, PJVK, SOD2, A0A8I3NHE7, TRPA1, AQP1, MAPK7, SOD3, RELA, PRKCD, APOA4, CYGB, IL6, NFE2L2, MAPK13, NQO1, CAT, EDN1, A0A8I3NXE5, A0A8I3PR58, SOD1, CCS, PDCD10,
PRDX2, RHOB, ADPRS, STK25, ZNF580, PPEF2, ANKZF1, MAP3K5, PPIF, FABP1, A0A8I3NP28, NET1, ECT2, OSER1, MB, ABL1, A0A8I3S5X5, SETX
